lymph node
Homo sapiens, Enrichr library Tissue Protein Expression from ProteomicsDB

Set type: proteins with high abundance in a cell line or tissue by mass spectrometry
Resource: https://www.proteomicsdb.org/

Genes (301):
ABCA11P, ABCA15P, ABRAXAS1, ABT1, ABTB3, ACTR8, ADAT2, ADGRA1, ADRA2A, AFF2, AGBL3, ALDH8A1, ANO7, AP5M1, APBB3, ARHGAP24, ARID4B, ATG10, ATG14, ATMIN, ATP11C, BANK1, BEGAIN, BNIP5, BUD13,
C18ORF21, C1orf167, CAMSAP1, CASP9, CBLL1, CCDC92, CCL5, CCR6, CD19, CD37, CD6, CD79A, CD79B, CDHR3, CDK13, CEP120, CEP192, CERS4, CFAP100, CHST2, CHTF8, CIC, CIITA, CLEC4A, CLK1,
CMIP, CNNM1, CNTN6, CREBBP, CWC22, CXCL6, CXXC1, DCAF5, DCDC1, DENND3, DENND4A, DEPDC5, DGKZ, DHX58, DIS3L, DNMT3B, DNTTIP1, DPH2, DUS1L, DUS3L, DUSP2, EAF1, EBF4, EMID1, ENC1,
EP400, EP400P1, EPHA1, ESPL1, ETS1, EXOC3L2, FCER2, FJX1, GAL3ST2, GALNT17, GAPT, GEMIN7, GFOD2, GIMAP2, GINS3, GPR183, HAUS1, HAUS8, HDAC3, HECA, HELLS, HHIP, HIVEP2, HLA-DOA, HLA-DOB,
HSH2D, HSP90AA2P, IGHMBP2, IKZF3, INSRR, IPCEF1, IRF2, ITPRID1, IZUMO1R, JAK3, JAZF1, JMJD1C, KAT2A, KBTBD4, KDM4B, KIF4B, KLF16, KLHL3, LGALS13, LGI2, LRRC8C, LRRTM3, LY9, MAD2L1BP, MAD2L2,
MARCHF11, MARCHF7, MAST3, MED13, MED14, MED25, MED29, MEF2D, METTL15, MFSD1, MKLN1, MLH1, MMP17, MNT, MPLKIP, MSL3, NAB1, NAV1, NIBAN3, NLRC5, NLRP1, NOL10, NR2C1, NSL1, NSUN5,
NTNG1, NXT2, OLFML2A, OR4D2, ORC2, OTOA, OTUD6A, P2RY14, PCARE, PHF1, PHF23, PKD2L1, PKDCC, PMF1, PNISR, PNMA3, POLK, POLR1G, POLR3E, POLR3F, POLR3GL, POMT1, POP4, POP5, PPHLN1,
PPP1R3G, PRDM12, PRIM1, PRKRIP1, PRRT3, PTOV1, PTPN21, R3HCC1, RAB33A, RAD9B, RALGPS2, RBL2, RBM7, RBMX2, RCAN3, REPIN1, RFXANK, RHOH, RMP64, S1PR4, SAMSN1, SAP30L, SCIMP, SEC14L1, SFMBT1,
SGK3, SGO2, SH2D2A, SH2D3C, SH3BP2, SH3TC1, SIT1, SKAP1, SLC35E4, SLC38A1, SLC7A6OS, SLC7A9, SLC9A3, SLCO2B1, SMG6, SMYD4, SNIP1, SNRNP27, SNX20, SOAT2, SOX12, SP140, SP4, SPPL2B, SRRM5,
SUPT3H, SUZ12, SZT2, TAF12, TAF6L, TAF9, TCEAL1, TERF1, TFDP2, TIAM1, TLE4, TLK2, TLR3, TMC8, TMCO6, TMEM168, TMEM94, TNNI3K, TP53TG5, TRAC, TRAF5, TRAK1, TRIM11, TRMO, TRPV4,
TRPV6, TSEN54, TTC23, TTF1, TTF2, TUBGCP5, TXLNG, UBASH3A, UBE2T, UBIAD1, UBQLN3, UBTD1, UHRF1, VPS13B, VTI1A, VWA5B1, WDR36, WIZ, ZBTB11, ZBTB24, ZDHHC24, ZFAND2B, ZHX2, ZNF101, ZNF143,
ZNF160, ZNF174, ZNF212, ZNF217, ZNF219, ZNF248, ZNF257, ZNF276, ZNF316, ZNF331, ZNF346, ZNF385B, ZNF407, ZNF408, ZNF414, ZNF460, ZNF485, ZNF569, ZNF574, ZNF592, ZNF648, ZNF79, ZNF92, ZNF93, ZSCAN10,
ZYG11A
